Organism: Mus musculus
Source: miEAA, miRTarBase mature

microRNAs (1):
mmu-miR-17-5p

microRNA set: Map4k2
